# mind

Organism: Homo sapiens
Source: Harmonizome dataset GeneRIF Biological Term Annotations
Set type: biological term
Association: gene-biological term associations from literature-supported statements describing functions of genes
Measurement: association by literature curation

Genes (10):
- COMT (catechol-O-methyltransferase)
- DRD4 (dopamine receptor D4)
- GRIN2B (glutamate ionotropic receptor NMDA type subunit 2B)
- MAOA (monoamine oxidase A)
- MIB1 (MIB E3 ubiquitin protein ligase 1)
- MIB2 (MIB E3 ubiquitin protein ligase 2)
- MUC16 (mucin 16, cell surface associated)
- NKX2-1 (NK2 homeobox 1)
- SMN1 (survival of motor neuron 1, telomeric)
- ZNF804A (zinc finger protein 804A)
